Organism: Saccharomyces cerevisiae S288C
Source: Gene Ontology annotations
Aspect: molecular function
Evidence codes: IBA biological aspect of ancestor; IDA direct assay; IEA electronic annotation; ISS sequence or structural similarity

Genes annotated directly (5):
- COX3 (cytochrome c oxidase subunit 3): enables, IDA PMID:38906315
- SDH4 (succinate dehydrogenase membrane anchor subunit SDH4): enables, ISS; IBA
- POR1 (porin POR1): enables, IDA PMID:28051849; IDA PMID:38906315
- SHH4 (protein SHH4): enables, IBA
- COQ10 (ubiquinone-binding protein COQ10): enables, IDA PMID:16230336; IEA

GO term: ubiquinone binding
Binding to ubiquinone, a quinone derivative with a tail of isoprene units.
Identifier: GO:0048039
Synonyms: coenzyme Q binding
Parent terms: is a quinone binding
